Shortened QT interval
Homo sapiens, DisGeNET, curated associations

UMLS: C0151879
Class: Finding

Associated genes (11):
- CACNA1C (calcium voltage-gated channel subunit alpha1 C): score 0.40; GENOMICS_ENGLAND; 1 papers
- CACNA2D1 (calcium voltage-gated channel auxiliary subunit alpha2delta 1): score 0.40; GENOMICS_ENGLAND; 1 papers
- CACNB2 (calcium voltage-gated channel auxiliary subunit beta 2): score 0.40; GENOMICS_ENGLAND; 1 papers
- KCNH2 (potassium voltage-gated channel subfamily H member 2): score 0.40; GENOMICS_ENGLAND; 1 papers
- KCNJ2 (potassium inwardly rectifying channel subfamily J member 2): score 0.40; GENOMICS_ENGLAND; 1 papers
- KCNJ8 (potassium inwardly rectifying channel subfamily J member 8): score 0.30; GENOMICS_ENGLAND; 1 papers
- LRP5 (LDL receptor related protein 5): score 0.30; GENOMICS_ENGLAND; 1 papers
- SCN10A (sodium voltage-gated channel alpha subunit 10): score 0.30; GENOMICS_ENGLAND; 1 papers
- SLC4A3 (solute carrier family 4 member 3): score 0.30; GENOMICS_ENGLAND; 1 papers
- SLC22A5 (solute carrier family 22 member 5): score 0.30; GENOMICS_ENGLAND; 1 papers
- ABCC9 (ATP binding cassette subfamily C member 9): score 0.30; GENOMICS_ENGLAND; 1 papers
